microRNA set: Apold1
Species: Mus musculus
Database: miEAA, miRTarBase mature

microRNAs (3):
mmu-miR-1933-3p mmu-miR-3473c mmu-miR-709
